estrogen biosynthetic process
Canis lupus familiaris, Gene Ontology annotations

The chemical reactions and pathways resulting in the formation of estrogens, C18 steroid hormones that can stimulate the development of female sexual characteristics. Also found in plants.

Identifier: GO:0006703
Synonyms: estrogen anabolism; estrogen biosynthesis; estrogen formation; estrogen synthesis; oestrogen biosynthesis; oestrogen biosynthetic process
Parent terms: is a estrogen metabolic process; is a hormone biosynthetic process; is a steroid hormone biosynthetic process
Aspect: biological process
Evidence codes: IBA biological aspect of ancestor; IEA electronic annotation; ISS sequence or structural similarity

Genes annotated directly (2):
- HSD17B8 (hydroxysteroid 17-beta dehydrogenase 8): involved in, ISS; IBA; IEA
- HSD17B1 (hydroxysteroid 17-beta dehydrogenase 1): involved in, IEA; IBA

Genes annotated directly: involved in, IEA (5):
CYP19A1 HSD17B2 HSD17B6 HSD17B7 RDH8
